Gene list: gzmh
Species: Homo sapiens
Database: Harmonizome dataset GeneRIF Biological Term Annotations
Description: granzyme H (cathepsin G-like 2, protein h-CCPX). The protein encoded by this gene is a member of the granzyme family. Members of this family are highly conserved serine proteases that eliminate transformed cells and virus-infected cells. This protein, which has chymotrypsin-like activity, has a preference for bulky aromatic amino acids at the P1 position and for acidic residues at the P3' and P4' positions. This protein is reported to be constitutively expressed in NK cells and may play a role in the cytotoxic arm of the innate immune response by inducing target cell death and by directly cleaving substrates in pathogen-infected cells. Alternative splicing results in multiple transcript variants that encode different protein isoforms. [provided by RefSeq, Jul 2012] (NCBI Entrez Gene Database, 2999)
Set type: biological term
Association: gene-biological term associations from literature-supported statements describing functions of genes
Measurement: association by literature curation

Genes (3):
BID, GZMH, SERPINB1
